# IL-10 Anti-inflammatory Signaling Pathway 

Organism: Homo sapiens
Source: miEAA, miRPathDB WikiPathways mature

microRNAs (5):
- hsa-let-7c-5p
- hsa-miR-125a-5p
- hsa-miR-146a-5p
- hsa-miR-203a-3p
- hsa-miR-223-3p
